Organism: Caenorhabditis elegans
Source: WormBase anatomy annotations

Genes expressed here (23):
- lin-41 (Protein lin-41): WBPaper00061922
- flp-12 (FMRF-Like Peptide): WBPaper00060815 | enriched, WBPaper00065841
- gab-1 (Gamma-aminobutyric acid receptor subunit beta): WBPaper00050266 | enriched, WBPaper00065841
- pdfr-1 (Calcitonin receptor-like protein 1): uncertain, WBPaper00041718
- ceh-14 (LIM/homeobox protein ceh-14): WBPaper00003981; WBPaper00042307; WBPaper00060123; 1 more | enriched, WBPaper00065841
- dkf-2 (Serine/threonine-protein kinase dkf-2): WBPaper00035080
- flp-2 (SPREPIRF-amide): WBPaper00024197
- ntr-1 (G-protein coupled receptors family 1 profile domain-containing protein;Nematocin receptor 1): WBPaper00041684
- ntr-2 (Nematocin receptor 2): WBPaper00041684 | enriched, WBPaper00065841
- dop-2 (Dopamine receptor 2): WBPaper00060815
- ahr-1 (Aryl hydrocarbon receptor protein 1): WBPaper00013450 | enriched, WBPaper00065841
- flp-22 (SPSAKWMRF-amide 3): WBPaper00024197
- unc-9 (Innexin;Innexin unc-9): WBPaper00034741
- kal-1 (WAP-type 'four-disulfide core): WBPaper00005138
- ceh-30 (Homeobox protein ceh-30): WBPaper00060123 | enriched, WBPaper00065841
- oig-1 (Immunoglobulin domain-containing protein oig-1): WBPaper00060815 | enriched, WBPaper00065841
- tor-2 (Torsin): WBPaper00025083
- flp-7 (TPMQRSSMVRF-amide 2): WBPaper00024197 | uncertain, WBPaper00060815
- inx-7 (Innexin;Innexin-7): WBPaper00034741
- lgc-37 (Ligand-Gated ion Channel): WBPaper00050266 | enriched, WBPaper00065841
- unc-86 (Transcription factor unc-86): WBPaper00060123 | enriched, WBPaper00065841
- exc-7 (RRM domain-containing protein): WBPaper00058767
- acr-5 (Acetylcholine receptor subunit alpha-type acr-5): WBPaper00060815

Genes expressed here: WBPaper00060123 (17):
ceh-44, ceh-39, php-3, ceh-58, ceh-21, ceh-89, zag-1, ceh-41, ceh-82, ceh-88, ceh-100, ceh-74, ceh-63, nob-1, vab-7, ceh-38, ceh-48

Genes expressed here: enriched, WBPaper00065841 (191):
ace-3, acr-23, acy-2, anr-4, arcp-1, B0207.2, B0207.7, B0507.3, C03A3.9, C05D9.7, C08D8.7, C11E4.8, C12D5.4, C15C7.4, C17H12.33, C34D1.4, C37C3.11, C43C3.4, C44H4.8, C48B4.3, C48E7.6, cal-4, catp-7, cdh-12, cdkl-1,
clec-92, cmk-1, crb-1, D1014.2, dgk-5, dmsr-8, eva-1, F14D7.4, F18G5.1, F19C7.8, F20G2.6, F21C10.6, F36D4.4, F47D12.3, F55C10.5, F55G7.1, F57C9.6, F58B4.2, F58H7.5, flp-27, flp-34, flp-4, flp-5, fmi-1, frpr-3,
frpr-9, gcy-33, gcy-35, glb-17, glb-23, glc-2, glc-3, gtnt-18, H23L24.1, hizr-1, hot-9, hpo-30, ilcr-1, ins-25, K03A1.4, K06H7.1, K07G5.4, lgc-30, lgc-38, lgc-40, lgc-53, lgc-56, lgc-57, linc-167, lron-6,
M03F8.6, M6.4, mab-21, mec-7, mec-9, mnm-2, msa-1, ncx-4, nhr-147, nhr-148, nhr-6, nhr-91, nlp-1, nlp-10, nlp-21, nlp-50, nlp-52, nlp-55, nlp-60, nlp-79, nlp-80, nlp-91, nmur-1, npr-17, npr-18,
npr-2, npr-26, npr-27, npr-39, npr-4, npr-6, nssp-12, nssp-13, nssp-18, nssp-2, nssp-24, nssp-25, nssp-30, nssp-41, nssp-45, nssp-54, nssp-55, nssp-6, nssp-76, nssp-78, nssp-80, nssp-88, pdf-2, plx-2, pqn-10,
R02E12.12, R11F4.2, R12B2.8, R12C12.9, rga-6, scd-2, seb-3, ser-2, shk-1, smrn-1, snb-2, snt-7, sra-21, srab-12, srab-8, srd-32, srd-51, srg-48, srh-165, srh-34, srh-35, srt-48, srz-24, T01G1.2, T10B10.9,
T10G3.1, T10G3.8, T11F9.19, T11F9.21, T19C3.3, T20B3.14, T24D5.2, T26H10.6, T27A10.2, tag-52, tag-89, tbc-8, tiam-1, tkr-1, tol-1, trk-1, twk-17, twk-3, tyra-2, unc-68, Y113G7B.11, Y24F12A.3, Y40H4A.2, Y41E3.18, Y42A5A.1,
Y42A5A.3, Y45G5AM.6, Y48C3A.5, Y52B11A.12, Y52B11A.4, Y55B1BR.6, Y57A10C.9, Y62H9A.14, Y6E2A.5, Y97E10AL.1, Y9C9A.16, zig-4, zip-5, ZK1307.7, znf-474, ztf-11

Structure: PVWL
Interneuron, posterior ventral cord, few synapses.
Identifier: WBbt:0004066
Synonyms: TL.ppa
Parent terms: is a lumbar left ganglion neuron; is a post-embryonic cell; is a PVW
